# gut

Organism: Drosophila melanogaster
Source: FlyEnrichr library Anatomy GeneRIF
Set type: genes linked to the term through PubMed papers that mention both

Genes (34):
foxo crb Lgr1 salr Mvl TfAP-2 e Sur mirr sdt Myo31DF dve Hand FoxL1 N Lk tnc RYa Tango1 InR Piezo KCNQ 192347 zfh2 so
gl PPO1 Ire1 Xbp1 ds nub Crys sim Pgant4
